Organism: Sus scrofa
Source: Gene Ontology annotations
Aspect: cellular component
Evidence codes: IBA biological aspect of ancestor; IEA electronic annotation

Genes annotated directly (3):
- FOXH1 (forkhead box H1): part of, IBA; IEA
- SMAD4 (SMAD family member 4): part of, IEA
- SMAD2 (SMAD family member 2): part of, IEA

GO term: activin responsive factor complex
A transcriptionally active complex that binds to an activin response element (ARE) in the promoter of target genes, and is composed of two SMAD2 proteins, one SMAD4 protein and a Forkhead activin signal transducer (FAST) transcription factor.
Identifier: GO:0032444
Synonyms: ARF complex
Parent terms: is a RNA polymerase II transcription regulator complex
